# myopia

Organism: Mus musculus
Source: Rat Genome Database disease ontology annotations
Evidence codes: IAGP association of genotype and phenotype; IEP expression pattern; ISO sequence orthology

A refractive error characterized by the inability to see farther objects clearly.

Genes annotated directly (392):
- Col11a1: ISO from ClinVar PMID:25741868
- Ghsr: ISO from ClinVar PMID:14715843
- Oca2: ISO from ClinVar PMID:10671067
- Fn1: ISO from ClinVar PMID:25741868
- Chit1: ISO from ClinVar PMID:25741868
- Notch1: ISO from ClinVar PMID:28492532
- Msh2: ISO from ClinVar PMID:25741868
- Suclg2: ISO from ClinVar PMID:28492532
- Arsa: ISO from ClinVar PMID:15026521
- Aire: ISO from ClinVar PMID:18682433
- Tubb5: ISO from ClinVar PMID:25741868
- Prss56: ISO from CTD PMID:23396134
- Lig4: ISO from ClinVar PMID:28492532
- Rtn2: ISO from ClinVar PMID:25741868
- Col5a1: ISO from ClinVar PMID:19344236
- Mrtfa (myocardin related transcription factor A): ISO from ClinVar PMID:28492532
- Mmp2: ISO PMID:20484597
- Ddc: ISO from ClinVar PMID:25001633
- Gfer: ISO from ClinVar PMID:25741868
- Col17a1: ISO from ClinVar PMID:16199547
- Slx4: ISO from ClinVar PMID:21240277
- Gjb2: ISO from ClinVar PMID:10376574
- Kcnb1: ISO from ClinVar PMID:25741868
- Clcn4: ISO from ClinVar PMID:28492532
- Rasgrf1: ISO from CTD PMID:23396134
- Ctnna1: ISO from ClinVar PMID:28492532
- Efemp1: ISO from ClinVar PMID:28492532
- Adamts2: ISO from ClinVar PMID:28492532
- Agl: ISO from ClinVar PMID:12442284
- Tcf12: ISO from ClinVar PMID:23354436
- Gabra1: ISO from ClinVar PMID:28492532
- Alms1: ISO from ClinVar PMID:25741868
- Kcnh2: ISO from ClinVar PMID:10973849
- Atp7a (ATPase, copper transporting, alpha polypeptide): ISO from ClinVar PMID:28492532
- Myo7a: ISO from ClinVar PMID:18181211
- Prph2: ISO from ClinVar PMID:11139241
- Gata2: ISO from ClinVar PMID:21892162
- Dysf: ISO from ClinVar PMID:17698709
- Recql: ISO from ClinVar PMID:28492532
- Szt2: ISO from ClinVar PMID:28492532
- Mccc2: ISO from ClinVar PMID:25741868
- Npr2: ISO from ClinVar PMID:28492532
- Tgfbr2: ISO from ClinVar PMID:21270064
- Mutyh: ISO from ClinVar PMID:11818965
- Mlh1: ISO from ClinVar PMID:25741868
- Ung: ISO from ClinVar PMID:17029639
- Cacna1c: ISO from ClinVar PMID:23861362
- Tsc2 (TSC complex subunit 2): ISO from ClinVar PMID:25741868
- Dsp: ISO from ClinVar PMID:25741868
- Lrp2: ISO from ClinVar PMID:25741868
- Dnmt1: ISO from ClinVar PMID:28492532
- Cpt2 (carnitine palmitoyltransferase 2): ISO from ClinVar PMID:10090476
- Gls: ISO from ClinVar PMID:25741868
- Smad3: ISO from ClinVar PMID:25741868
- Polr3b: ISO from ClinVar PMID:22036172
- Gck: ISO from ClinVar PMID:27269892
- Slc6a8: ISO from ClinVar PMID:25741868
- Scn2a: ISO from ClinVar PMID:18414213
- Bmp2: ISO from CTD PMID:23396134
- Dpf2: ISO from ClinVar PMID:25741868
- Pycr1: ISO from ClinVar PMID:25741868
- Septin9: ISO from ClinVar PMID:16186812
- Hivep2: ISO from ClinVar PMID:12527760
- mt-Ty: ISO from ClinVar PMID:11071502
- Rhag: ISO from ClinVar PMID:10467273
- Msh6: ISO from ClinVar PMID:25741868
- Pah: ISO from ClinVar PMID:11486900
- Bard1: ISO from ClinVar PMID:25741868
- Dip2c: ISO from ClinVar PMID:25741868
- Traf7: ISO from ClinVar PMID:25741868
- Rad51 (RAD51 recombinase): ISO from ClinVar PMID:25741868
- Med12: ISO from ClinVar PMID:25741868
- Adora2a: IAGP from MouseDO
- Smarcal1: ISO from ClinVar PMID:25741868
- Sptlc2: ISO from ClinVar PMID:25741868
- Lzts1: ISO from ClinVar PMID:28492532
- Myh11: ISO from ClinVar PMID:25741868
- Col11a2: ISO from ClinVar PMID:15922184
- Gabrb3: ISO from ClinVar PMID:28492532
- Nlrp12: ISO from ClinVar PMID:28492532
- Il1rapl1: ISO from ClinVar PMID:25741868
- Apc: ISO from ClinVar PMID:25741868
- Cemip2: ISO from ClinVar PMID:25741868
- Pik3ca: ISO from ClinVar PMID:22209294
- Klhl40: ISO from ClinVar PMID:25741868
- Spink1: ISO from ClinVar PMID:10691414
- Pura: ISO from ClinVar PMID:25741868
- Mrpl3: ISO from ClinVar PMID:28492532
- Pole (polymerase (DNA directed), epsilon): ISO from ClinVar PMID:24033266
- Scn9a: ISO from ClinVar PMID:28492532
- Pik3cd: ISO from ClinVar PMID:28492532
- Mef2c: ISO from ClinVar PMID:25741868
- mt-Tv: ISO from ClinVar PMID:31965079
- Vrk1: ISO from ClinVar PMID:18414213
- Lrp5: ISO from ClinVar PMID:17576681
- Spata7: ISO from ClinVar PMID:25741868
- Brip1: ISO from ClinVar PMID:16280053
- mt-Atp6: ISO from ClinVar PMID:25741868
- Itpa: ISO from ClinVar PMID:26224535
- Cdh23: ISO from ClinVar PMID:28492532
- Myh6: ISO from ClinVar PMID:28492532
- Irx5: ISO from CTD PMID:22581230
- Slc2a1: ISO from ClinVar PMID:21555602
- Cog4: ISO from ClinVar PMID:19494034
- Duox2 (dual oxidase 2): ISO from ClinVar PMID:25741868
- Setd5: ISO from ClinVar PMID:25741868
- Def6: ISO from ClinVar PMID:28492532
- Bicd2: ISO from ClinVar PMID:23664116
- Ano5: ISO from ClinVar PMID:21186264
- Rdh5: ISO from CTD PMID:23396134
- Gnao1: ISO from ClinVar PMID:25741868
- Brca1 (breast cancer 1, early onset): ISO from ClinVar PMID:28492532
- Ep300: ISO from ClinVar PMID:28492532
- Ndufaf6: ISO from ClinVar PMID:28492532
- Ryr1: ISO from ClinVar PMID:11873057
- Nlrp3: ISO from ClinVar PMID:11687797
- Rnaseh2a: ISO from ClinVar PMID:25741868
- Ptch2: ISO from ClinVar PMID:28492532
- Rac3: ISO from ClinVar PMID:25741868
- Nthl1: ISO from ClinVar PMID:25741868
- Stxbp1: ISO from ClinVar PMID:19557857
- Arid1b: ISO from ClinVar PMID:17576681
- P3h2 (prolyl 3-hydroxylase 2): ISO from ClinVar PMID:25741868
- Eda: ISO from ClinVar PMID:16583127
- Itgb2: ISO from ClinVar PMID:28492532
- Fra10ac1: ISO from ClinVar PMID:25741868
- Ebf3 (early B cell factor 3): ISO from ClinVar PMID:25741868
- Col4a5: ISO from ClinVar PMID:11223851
- Tcf4: ISO from ClinVar PMID:25741868
- Dicer1: ISO from ClinVar PMID:28492532
- Rfx7: ISO from ClinVar PMID:25741868
- Tnc: ISO from ClinVar PMID:25741868
- Msh3: ISO from ClinVar PMID:25741868
- Diaph1 (diaphanous related formin 1): ISO from ClinVar PMID:28492532
- Gfm2: ISO from ClinVar PMID:28492532
- Xrcc4: ISO from ClinVar PMID:25741868
- Bap1: ISO from ClinVar PMID:25741868
- Ltbp2: ISO from ClinVar PMID:28492532
- Map2k2: ISO from ClinVar PMID:16439621
- Mlycd: ISO from ClinVar PMID:28492532
- mt-Co1: ISO from ClinVar PMID:15647368
- Dok7: ISO from ClinVar PMID:16917026
- Col2a1: ISO from ClinVar PMID:16752401; ISO from CTD PMID:17653045; ISO PMID:17653045 | susceptibility, ISO PMID:18276201
- Zfp532: ISO from ClinVar PMID:25741868
- Clpb: ISO from ClinVar PMID:25597511
- Sgsh: ISO from ClinVar PMID:25741868
- Acad8 (acyl-Coenzyme A dehydrogenase family, member 8): ISO from ClinVar PMID:17304052
- Kcnq2: ISO from ClinVar PMID:17576681
- Crat: ISO from ClinVar PMID:28492532
- Slc25a46: ISO from ClinVar PMID:25741868
- Cdk13: ISO from ClinVar PMID:25741868
- Ctsc: ISO from ClinVar PMID:28492532
- Gjb6: ISO from ClinVar PMID:18717672
- Trpv4: ISO from ClinVar PMID:15152081
- Cdh1: ISO from ClinVar PMID:25186627
- Col12a1 (collagen, type XII, alpha 1): ISO from ClinVar PMID:16199547
- Alk (anaplastic lymphoma kinase): ISO from ClinVar PMID:25741868
- Ppp2r5d: ISO from ClinVar PMID:25741868
- Fpr1 (formyl peptide receptor 1): ISO from ClinVar PMID:28492532
- Cacna1h: ISO from ClinVar PMID:25741868
- Prx: ISO from ClinVar PMID:28492532
- Col9a1: ISO from CTD PMID:16909383; ISO from ClinVar PMID:25741868
- Magel2: ISO from ClinVar PMID:25473036
- Mpo (myeloperoxidase): ISO from ClinVar PMID:15108282
- Kdm5c: ISO from ClinVar PMID:25741868
- Cyp1b1: ISO from ClinVar PMID:10655546
- Ryr3: ISO from ClinVar PMID:28492532
- Notch3: ISO from ClinVar PMID:11102981
- Gdi1: ISO from ClinVar PMID:25741868
- Prkar1a: ISO from ClinVar PMID:11115848
- Pnpla6 (patatin-like phospholipase domain containing 6): ISO from ClinVar PMID:25741868
- Poglut1: ISO from ClinVar PMID:28492532
- Ankzf1: ISO from ClinVar PMID:28492532
- Chd2: ISO from ClinVar PMID:25384982
- Clcn1: ISO from ClinVar PMID:10430417
- Cr2: ISO from ClinVar PMID:28492532
- Trp63: ISO from ClinVar PMID:10535733
- Wac: ISO from ClinVar PMID:25741868
- Lmna: ISO from ClinVar PMID:10908904
- Sdha: ISO from ClinVar PMID:28492532
- Scn5a: ISO from ClinVar PMID:12106943
- Pomt2: ISO from ClinVar PMID:28492532
- Ndufaf7: ISO from ClinVar PMID:25741868
- Dnajb6: ISO from ClinVar PMID:25741868
- Col3a1: ISO from ClinVar PMID:17576681
- Fh1: ISO from ClinVar PMID:11865300
- Acadm: ISO from ClinVar PMID:11346377
- Pnkp: ISO from ClinVar PMID:17576681
- Scn4a: ISO from ClinVar PMID:1310898
- Mylk: ISO from ClinVar PMID:25741868
- Gaa: ISO from ClinVar PMID:18414213
- Chek2: ISO from ClinVar PMID:10617473
- Igf1: susceptibility, ISO PMID:20435602; ISO PMID:22332214; ISO PMID:22509095
- Kcnq5: ISO from CTD PMID:23396134
- Tubb3: ISO from ClinVar PMID:25741868
- Braf (B-Raf proto-oncogene, serine/threonine kinase): ISO from ClinVar PMID:17704260
- Mpdz: ISO from ClinVar PMID:28492532
- Irf2bpl: ISO from ClinVar PMID:25741868
- Ccdc78: ISO from ClinVar PMID:25741868
- Tmem127: ISO from ClinVar PMID:20154675
- Cacna2d4 (calcium channel, voltage-dependent, alpha 2/delta subunit 4): ISO from ClinVar PMID:28492532
- Mefv: ISO from ClinVar PMID:10090880
- Arhgef9: ISO from ClinVar PMID:28492532
- Kmt2a: ISO from ClinVar PMID:25741868
- Ush2a: ISO from ClinVar PMID:10729113
- Btd: ISO from ClinVar PMID:10206677
- Scn11a: ISO from ClinVar PMID:25741868
- Rb1: ISO from ClinVar PMID:25741868
- Brca2: ISO from ClinVar PMID:10882858
- Man2b1: ISO from ClinVar PMID:28492532
- Ext2: ISO from ClinVar PMID:25741868
- Slc2a10: ISO from ClinVar PMID:16550171
- Gars1 (glycyl-tRNA synthetase 1): ISO from ClinVar PMID:28492532
- Tnfrsf4 (tumor necrosis factor receptor superfamily, member 4): ISO from ClinVar PMID:28492532
- Myh3: ISO from ClinVar PMID:25741868
- Itgam: ISO from ClinVar PMID:25741868
- Pnpo: ISO from ClinVar PMID:17216302
- Dnajc17: ISO from ClinVar PMID:28492532
- Mpz: ISO from ClinVar PMID:14711881
- Unc80: ISO from ClinVar PMID:26545877
- Polg: ISO from ClinVar PMID:15477547
- Fbn1: ISO from ClinVar PMID:10874320
- Nod2: ISO from ClinVar PMID:11385576
- Bptf: ISO from ClinVar PMID:28942966
- Gatad2b: ISO from ClinVar PMID:25741868
- Elp1: ISO from ClinVar PMID:28492532
- Dst: ISO from ClinVar PMID:25741868
- Vdr: susceptibility, ISO PMID:21897619
- Col9a2: ISO from ClinVar PMID:28492532
- Mc4r: ISO from ClinVar PMID:18559663
- Flvcr1 (feline leukemia virus subgroup C cellular receptor 1): ISO from ClinVar PMID:21070897
- Psmg2: ISO from ClinVar PMID:28492532
- Aip: ISO from ClinVar PMID:28492532
- Capn3: ISO from ClinVar PMID:14981715
- Iqce: ISO from ClinVar PMID:25741868
- Opa3: ISO from ClinVar PMID:25741868
- Fbn2: ISO from ClinVar PMID:24033266
- Huwe1: ISO from ClinVar PMID:25741868
- Glra2: ISO from ClinVar PMID:25741868
- Cplane1: ISO from ClinVar PMID:25741868
- Tmpo: ISO from ClinVar PMID:28492532
- Col6a1: ISO from ClinVar PMID:25741868
- Scn10a: ISO from ClinVar PMID:28492532
- Spop: ISO from ClinVar PMID:25741868
- Fermt1: ISO from ClinVar PMID:28492532
- Ddx3x: ISO from ClinVar PMID:25741868
- Prdm16 (PR domain containing 16): ISO from ClinVar PMID:25741868
- Rrm2b (ribonucleotide reductase M2 B (TP53 inducible)): ISO from ClinVar PMID:18504129
- Ehmt1: ISO from ClinVar PMID:16826528
- Gria4: ISO from CTD PMID:23396134
- Atrx: ISO from ClinVar PMID:10995512
- Slc29a3: ISO from ClinVar PMID:18940313
- P3h1 (prolyl 3-hydroxylase 1): ISO from ClinVar PMID:25741868
- Bmp4: ISO from ClinVar PMID:25741868
- Pold1: ISO from ClinVar PMID:23528559
- Lmbrd1: ISO from ClinVar PMID:25047945
- Mme: ISO from ClinVar PMID:25741868
- Col1a2: ISO from ClinVar PMID:11288717
- Ift74: ISO from ClinVar PMID:28492532
- Atp2a1: ISO from ClinVar PMID:28492532
- Rint1: ISO from ClinVar PMID:28492532
- Tra2b: ISO from ClinVar PMID:25741868
- Runx1: ISO from ClinVar PMID:23753029
- Mpv17: ISO from ClinVar PMID:23714749
- Dync1h1: ISO from ClinVar PMID:23603762
- Fancg: ISO from ClinVar PMID:25741868
- Ears2: ISO from ClinVar PMID:22492562
- Tnfrsf13b: ISO from ClinVar PMID:16007086
- Chrnb2: ISO from ClinVar PMID:26467025
- Dvl1: ISO from ClinVar PMID:25741868
- Card11 (caspase recruitment domain family, member 11): ISO from ClinVar PMID:17576681
- Slc39a13 (solute carrier family 39 (metal ion transporter), member 13): ISO from ClinVar PMID:25741868
- Etfdh: ISO from ClinVar PMID:16510302
- Tert: ISO from ClinVar PMID:28492532
- Tyr (tyrosinase): ISO from ClinVar PMID:13680365
- Cacna1g: ISO from ClinVar PMID:25741868
- Pten: ISO from ClinVar PMID:25741868
- Tubb4a: ISO from ClinVar PMID:24526230
- Cyp21a1: ISO from ClinVar PMID:12213891
- Chd3: ISO from ClinVar PMID:25741868
- Cav1 (caveolin 1, caveolae protein): ISO from ClinVar PMID:25741868
- Fasl: ISO from ClinVar PMID:28492532
- Tapt1: ISO from ClinVar PMID:28492532
- Adamts18: ISO from ClinVar PMID:25741868
- Nf1: ISO from ClinVar PMID:10678181
- Dock7: ISO from ClinVar PMID:17576681
- Kcnq3: ISO from ClinVar PMID:28492532
- Rpgrip1l: ISO from ClinVar PMID:28492532
- Wdr45 (WD repeat domain 45): ISO from ClinVar PMID:23176820
- Mfap5: ISO from ClinVar PMID:28492532
- Zbtb10 (zinc finger and BTB domain containing 10): ISO from ClinVar PMID:25741868
- Spg11: ISO from ClinVar PMID:18079167
- Gria3: ISO from ClinVar PMID:20716669
- Plcg2: ISO from ClinVar PMID:25741868
- Lama2 (laminin, alpha 2): ISO from CTD PMID:23396134; ISO from ClinVar PMID:25741868 | susceptibility, ISO PMID:27611182
- Mitf: ISO from ClinVar PMID:10578055
- Whrn: ISO from ClinVar PMID:21569298
- Trps1: ISO from ClinVar PMID:11112658
- Fscn2: ISO from ClinVar PMID:28492532
- Lonp1: ISO from ClinVar PMID:28492532
- Eno3: ISO from ClinVar PMID:25741868
- Bche (butyrylcholinesterase): ISO from ClinVar PMID:10446378
- Wwox: ISO from ClinVar PMID:28492532
- Atm: ISO from ClinVar PMID:17344846
- Six6: ISO from CTD PMID:23396134
- Asxl3: ISO from ClinVar PMID:25741868
- Yars2 (tyrosyl-tRNA synthetase 2 (mitochondrial)): ISO from ClinVar PMID:25741868
- Phip: ISO from ClinVar PMID:25741868
- Abcb4: ISO from ClinVar PMID:17726488
- Ggcx: ISO from ClinVar PMID:18800149
- Col7a1: ISO from ClinVar PMID:28492532
- Zfp469: ISO from ClinVar PMID:25741868
- Mecp2: ISO from ClinVar PMID:10508514
- Msl3: ISO from ClinVar PMID:25741868
- Blm: ISO from ClinVar PMID:25741868
- Kcna2: ISO from ClinVar PMID:25741868
- Cyp11b2: ISO from ClinVar PMID:10965212
- Gjd2: ISO from CTD PMID:23396134
- Dsg2: ISO from ClinVar PMID:23861362
- Col4a4: ISO from ClinVar PMID:12028435
- Pnpt1: ISO from ClinVar PMID:24088041
- Vps13b: ISO from ClinVar PMID:28492532
- Il12rb2: ISO from ClinVar PMID:25741868
- Cdkn2a: ISO from ClinVar PMID:10070944
- Kansl1: ISO from ClinVar PMID:25741868
- Lama1: ISO from ClinVar PMID:25105227
- Chd7: ISO from ClinVar PMID:16155193
- Sema5a: ISO from ClinVar PMID:25741868
- Col1a1: IEP PMID:22690110; ISO from ClinVar PMID:16786509
- Col9a3: ISO from ClinVar PMID:25741868
- mt-Nd1: ISO from ClinVar PMID:25741868
- Cacna1a: ISO from ClinVar PMID:25741868
- Hbb-b1: ISO from ClinVar PMID:11830454
- Stat1: ISO from ClinVar PMID:28492532
- Rlim: ISO from ClinVar PMID:25741868
- Stk11: ISO from ClinVar PMID:24033266
- Dmd: ISO from ClinVar PMID:25741868
- Parl (presenilin associated, rhomboid-like): ISO PMID:18846214
- Naa10: ISO from ClinVar PMID:25741868
- Psmd12: ISO from ClinVar PMID:25741868
- Tbl1xr1: ISO from ClinVar PMID:26769062
- Col4a1: ISO from ClinVar PMID:17078022
- Hgf: ISO PMID:16723436 | susceptibility, ISO PMID:19471602
- Tulp1: ISO from ClinVar PMID:25741868
- Dennd5b: ISO from ClinVar PMID:25741868
- Hace1: ISO from ClinVar PMID:26424145
- Stra6 (stimulated by retinoic acid gene 6): ISO from ClinVar PMID:19839040
- Kmt2b: ISO from ClinVar PMID:25741868
- B3galnt2: ISO from ClinVar PMID:28492532
- Gpr179: ISO from ClinVar PMID:22325361
- Flna: ISO from ClinVar PMID:16299064
- Slc22a5: ISO from ClinVar PMID:15714519
- Pak1: ISO from ClinVar PMID:25741868
- Abca4: ISO from ClinVar PMID:10090887
- Ryr2 (ryanodine receptor 2, cardiac): ISO from ClinVar PMID:12459180
- Dync2i1: ISO from ClinVar PMID:25741868
- Pitrm1 (pitrilysin metallepetidase 1): ISO from ClinVar PMID:25741868
- Tgfbr1: ISO from ClinVar PMID:16596670
- Atp7b: ISO from ClinVar PMID:18373411
- Rps20: ISO from ClinVar PMID:17576681
- Bbs7: ISO from ClinVar PMID:28492532
- mt-Tl1: ISO from ClinVar PMID:10799437
- Aldh18a1: ISO from ClinVar PMID:28492532
- Pfkm: ISO from ClinVar PMID:25741868
- Zbtb20: ISO from ClinVar PMID:25741868
- Ildr1: ISO from ClinVar PMID:24033266
- mt-Ta: ISO from ClinVar PMID:16476954
- Dscaml1: ISO from ClinVar PMID:28492532
- Cebpa: ISO from ClinVar PMID:19731081
- Palb2 (partner and localizer of BRCA2): ISO from ClinVar PMID:17200668
- Gpsm2: ISO from ClinVar PMID:22578326
- Ttn: ISO from ClinVar PMID:22335739
- Adgrv1: ISO from ClinVar PMID:24033266
- Acd: ISO from ClinVar PMID:28492532
- Nsd2: ISO from ClinVar PMID:25741868
- Rbbp8: ISO from ClinVar PMID:28492532
- Mtor: ISO from ClinVar PMID:25741868
- Abcc9: ISO from ClinVar PMID:22608503
- Rad50: ISO from ClinVar PMID:25741868
- Rapsn: ISO from ClinVar PMID:12651869
- Atp8a2: ISO from ClinVar PMID:25741868
- Sos1: ISO from ClinVar PMID:17143285
- Pms2: ISO from ClinVar PMID:25741868
- Gucy2e: ISO from ClinVar PMID:10951519
- Adnp: ISO from ClinVar PMID:25741868
- Mfn2: ISO from ClinVar PMID:25741868
- Rims1: ISO from ClinVar PMID:28492532
- Tnxb: ISO from ClinVar PMID:25741868
- Gphn: ISO from ClinVar PMID:28492532
- Ntrk1: ISO from ClinVar PMID:25741868
- Dyrk1a: ISO from ClinVar PMID:25741868
- Smarca4: ISO from ClinVar PMID:25741868

Genes annotated directly: ISO from ClinVar (56):
Mfn1, Nsun2, Hcfc1, Myh15, Oxa1l, Syne4, Sirt5, Crebbp, Utrn, Hnrnpu, Ankrd11, Kcna1, Zic1, Ank2, Csnk2b, Lins1, Scaf1, Kat6a, Gabra6, Camta1, Ddhd1, Tmlhe, B4galnt1, Ltbp4, mt-Cytb,
Pcx, Adamts17, Usp9x, Scaper, Ophn1, Ube2a, Kdm1a, Grin2a, Eef2, Macf1, Ctnnb1, Slc6a2, Topors, Pnpla3, Slc6a1, Triobp, Matr3, mt-Nd4, Pigl, Pax6, Hspb1, Efcab5, Atp2b1, Ash1l, Ctcf,
Tcf20, Cnot1, Lrpprc, Rps23, Tanc2, Chd1

Shown not to apply (2):
- Igf1 : no association, ISO PMID:21976954
- Hgf : no association, ISO PMID:19060265

Further genes annotated to more specific terms (108):
- Abca1 (ATP-binding cassette, sub-family A member 1)
- Ablim2 (actin-binding LIM protein 2)
- Aebp1 (AE binding protein 1)
- Aipl1 (aryl hydrocarbon receptor-interacting protein-like 1)
- Aldh1l1 (aldehyde dehydrogenase 1 family, member L1)
- Aloxe3 (arachidonate lipoxygenase 3)
- Anapc1 (anaphase promoting complex subunit 1)
- Ankmy2 (ankyrin repeat and MYND domain containing 2)
- Arr3 (arrestin 3, retinal)
- Aspm (abnormal spindle microtubule assembly)
- Atat1 (alpha tubulin acetyltransferase 1)
- Bbs12 (Bardet-Biedl syndrome 12)
- Bckdk (branched chain ketoacid dehydrogenase kinase)
- Cabp4 (calcium binding protein 4)
- Cacna1f (calcium channel, voltage-dependent, alpha 1F subunit)
- Cd109 (CD109 antigen)
- Cep78 (centrosomal protein 78)
- Ciao3 (cytosolic iron-sulfur assembly component 3)
- Cnp (2',3'-cyclic nucleotide 3' phosphodiesterase)
- Cpsf1 (cleavage and polyadenylation specific factor 1)
- Dut (deoxyuridine triphosphatase)
- Egflam (EGF-like, fibronectin type III and laminin G domains)
- Elavl4 (ELAV like RNA binding protein 4)
- Eml6 (echinoderm microtubule associated protein like 6)
- Epha8 (Eph receptor A8)
- Fhip1a (FHF complex subunit HOOK interacting protein 1A)
- Flii (flightless I actin binding protein)
- Foxg1 (forkhead box G1)
- Fuca2 (fucosidase, alpha-L- 2, plasma)
- Gna14 (guanine nucleotide binding protein, alpha 14)
- Gnat1 (G protein subunit alpha transducin 1)
- Gnb3 (guanine nucleotide binding protein (G protein), beta 3)
- Grb7 (growth factor receptor bound protein 7)
- Grk1 (G protein-coupled receptor kinase 1)
- Grm6 (glutamate receptor, metabotropic 6)
- Gzf1 (GDNF-inducible zinc finger protein 1)
- H2-Ab1 (histocompatibility 2, class II antigen A, beta 1)
- Hmx2 (H6 homeobox 2)
- Hsd17b14 (hydroxysteroid (17-beta) dehydrogenase 14)
- Il36b (interleukin 36B)
- Ina (internexin neuronal intermediate filament protein, alpha)
- Itga2 (integrin alpha 2)
- Kmt2e (lysine (K)-specific methyltransferase 2E)
- Lama5 (laminin, alpha 5)
- Lgmn (legumain)
- Limk1 (LIM domain kinase 1)
- Loxl3 (lysyl oxidase-like 3)
- Lrit3 (leucine-rich repeat, immunoglobulin-like and transmembrane domains 3)
- Lrp1b (low density lipoprotein-related protein 1B)
- Lrp6 (low density lipoprotein receptor-related protein 6)
- Lrpap1 (low density lipoprotein receptor-related protein associated protein 1)
- Mcl1 (myeloid cell leukemia sequence 1)
- Neil2 (nei like 2 (E. coli))
- Nfkb1 (nuclear factor of kappa light polypeptide gene enhancer in B cells 1, p105)
- Nlrp9b (NLR family, pyrin domain containing 9B)
- Nrcam (neuronal cell adhesion molecule)
- Nyx (nyctalopin)
- P4ha2 (procollagen-proline, 2-oxoglutarate 4-dioxygenase (proline 4-hydroxylase), alpha II polypeptide)
- Pak3 (p21 (RAC1) activated kinase 3)
- Paxbp1 (PAX3 and PAX7 binding protein 1)
- Pde6b (phosphodiesterase 6B, cGMP, rod receptor, beta polypeptide)
- Pgap1 (post-GPI attachment to proteins 1)
- Pgs1 (phosphatidylglycerophosphate synthase 1)
- Pigt (phosphatidylinositol glycan anchor biosynthesis, class T)
- Pkd1 (polycystin 1, transient receptor potential channel interacting)
- Poc5 (POC5 centriolar protein)
- Pola1 (polymerase (DNA directed), alpha 1)
- Primpol (primase and polymerase (DNA-directed))
- Prkaa2 (protein kinase, AMP-activated, alpha 2 catalytic subunit)
- Prpf38b (PRP38 pre-mRNA processing factor 38 (yeast) domain containing B)
- Ptprz1 (protein tyrosine phosphatase receptor type Z, polypeptide 1)
- Pygm (muscle glycogen phosphorylase)
- Rabepk (Rab9 effector protein with kelch motifs)
- Ralgapb (Ral GTPase activating protein, beta subunit (non-catalytic))
- Rbp3 (retinol binding protein 3, interstitial)
- Rho (rhodopsin)
- Rims2 (regulating synaptic membrane exocytosis 2)
- Rlbp1 (retinaldehyde binding protein 1)
- Rpe65 (retinal pigment epithelium 65)
- Rpgr (retinitis pigmentosa GTPase regulator)
- Rpl4 (ribosomal protein L4)
- Sag (S-antigen, retina and pineal gland (arrestin))
- Sco2 (SCO2 cytochrome c oxidase assembly protein)
- Sema3c (sema domain, immunoglobulin domain (Ig), short basic domain, secreted, (semaphorin) 3C)
- Sipa1l2 (signal-induced proliferation-associated 1 like 2)
- Slc24a1 (solute carrier family 24 (sodium/potassium/calcium exchanger), member 1)
- Slc25a25 (solute carrier family 25 (mitochondrial carrier, phosphate carrier), member 25)
- Slc28a1 (solute carrier family 28 (sodium-coupled nucleoside transporter), member 1)
- Slc35e2 (solute carrier family 35, member E2)
- Slc39a5 (solute carrier family 39 (metal ion transporter), member 5)
- Slc6a19 (solute carrier family 6 (neurotransmitter transporter), member 19)
- Slitrk6 (SLIT and NTRK-like family, member 6)
- Sntg2 (syntrophin, gamma 2)
- Spag1 (sperm associated antigen 1)
- St14 (suppression of tumorigenicity 14 (colon carcinoma))
- Stac2 (SH3 and cysteine rich domain 2)
- Syt1 (synaptotagmin I)
- Tgfb3 (transforming growth factor, beta 3)
- Trip12 (thyroid hormone receptor interactor 12)
- Trpm1 (transient receptor potential cation channel, subfamily M, member 1)
- Trpv3 (transient receptor potential cation channel, subfamily V, member 3)
- Vcan (versican)
- Wdr19 (WD repeat domain 19)
- Zc3h13 (zinc finger CCCH type containing 13)
- Zfp446 (zinc finger protein 446)
- Zfp536 (zinc finger protein 536)
- Zfp644 (zinc finger protein 644)
- Zfp692 (zinc finger protein 692)

Identifier: DOID:11830
Synonyms: myopias; near-sightedness; nearsightedness; near vision; short-sightedness
Parent terms: is a refractive error
Child terms with annotated genes: congenital stationary night blindness (26); joint laxity, short stature, and myopia (1); Donnai-Barrow syndrome (1); multiple epiphyseal dysplasia with myopia and deafness (1); Cohen syndrome (2); degenerative myopia (2); Myopia 25, Autosomal Dominant (5); Myopia 27 (1); Myopia 23, Autosomal Recessive (1); High Myopia (96); Myopia 22, Autosomal Dominant (1); Myopia 21, Autosomal Dominant (1); Myopia 28 (1); Myopia 6 (1); Myopia 2 (1); Hamamy Syndrome (1); MASS Syndrome (2); Myopia 24, Autosomal Dominant (1); Myopia 26, X-Linked, Female-Limited (1)
